# TG(24:1(15Z)/22:0/20:3n6)

Organism: Homo sapiens
Source: Harmonizome dataset HMDB Metabolites of Enzymes
Set type: metabolite
Association: protein-metabolite associations by manual literature curation
Measurement: association by literature curation

Genes (34):
- APOA1 (apolipoprotein A1)
- APOA4 (apolipoprotein A4)
- APOA5 (apolipoprotein A5)
- APOB (apolipoprotein B)
- APOC3 (apolipoprotein C3)
- APOE (apolipoprotein E)
- CD36 (CD36 molecule (CD36 blood group))
- CEL (carboxyl ester lipase)
- CES1 (carboxylesterase 1)
- CETP (cholesteryl ester transfer protein)
- CPT1A (carnitine palmitoyltransferase 1A)
- CPT1B (carnitine palmitoyltransferase 1B)
- CPT2 (carnitine palmitoyltransferase 2)
- DGAT1 (diacylglycerol O-acyltransferase 1)
- DGAT2 (diacylglycerol O-acyltransferase 2)
- LIPA (lipase A, lysosomal acid type)
- LIPC (lipase C, hepatic type)
- LIPE (lipase E, hormone sensitive type)
- LIPF (lipase F, gastric type)
- LIPG (lipase G, endothelial type)
- LPL (lipoprotein lipase)
- MGLL (monoglyceride lipase)
- MOGAT1 (monoacylglycerol O-acyltransferase 1)
- MOGAT2 (monoacylglycerol O-acyltransferase 2)
- MOGAT3 (monoacylglycerol O-acyltransferase 3)
- MTTP (microsomal triglyceride transfer protein)
- P4HB (prolyl 4-hydroxylase subunit beta)
- PLB1 (phospholipase B1)
- PNLIP (pancreatic lipase)
- PNLIPRP1 (pancreatic lipase related protein 1)
- PNLIPRP2 (pancreatic lipase related protein 2 (gene/pseudogene))
- PNPLA3 (patatin like domain 3, 1-acylglycerol-3-phosphate O-acyltransferase)
- PNPLA4 (patatin like domain 4, phospholipase and triacylglycerol lipase)
- SLC27A1 (solute carrier family 27 member 1)

Link: http://www.hmdb.ca/metabolites/HMDB52001
